Pathway: ceramide de novo biosynthesis
Species: Homo sapiens
Database: Biocyc, Enrichment Map gene sets
Identifier: PWY3DJ-12

Genes (7):
- CERS1 (ceramide synthase 1)
- DEGS1 (delta 4-desaturase, sphingolipid 1)
- KDSR (3-ketodihydrosphingosine reductase)
- SPTLC1 (serine palmitoyltransferase long chain base subunit 1)
- SPTLC2 (serine palmitoyltransferase long chain base subunit 2)
- SPTLC3 (serine palmitoyltransferase long chain base subunit 3)
- SPTSSA (serine palmitoyltransferase small subunit A)
